# cellular response to ammonium ion

Organism: Bos taurus
Source: Gene Ontology annotations
Aspect: biological process
Evidence codes: IEA electronic annotation

Any process that results in a change in state or activity of a cell (in terms of movement, secretion, enzyme production, gene expression, etc.) as a result of an ammonium stimulus.

Genes annotated directly (1):
- CPS1 (carbamoyl-phosphate synthase 1): involved in, IEA

Identifier: GO:0071242
Synonyms: cellular response to ammonia
Parent terms: is a response to ammonium ion; is a cellular response to nitrogen compound
